Organism: Homo sapiens
Source: Rat Genome Database disease ontology annotations
Evidence codes: IAGP association of genotype and phenotype; IEP expression pattern

Genes annotated directly (2):
- SERPINE1 (serpin family E member 1): susceptibility, IAGP PMID:25656775
- VEGFA (vascular endothelial growth factor A): IEP PMID:15770733

Disease: ischemic colitis
A colitis caused_by inadequate blood supply to the colon.
Identifier: DOID:0060181
Parent terms: is a colitis; is a vascular disease
